Organism: Canis lupus familiaris
Source: miRDB v6.0
Method: targets predicted by MirTarget, scored from 50 to 100; a score above 80 is most likely real

Predicted targets, score 80 to 90 (25):
- SNAP29 (synaptosome associated protein 29)
- KPNA4 (karyopherin subunit alpha 4)
- SLC38A1 (solute carrier family 38 member 1)
- TMEM38B (transmembrane protein 38B)
- SLC46A3 (solute carrier family 46 member 3)
- LIMA1 (LIM domain and actin binding 1)
- AKR1E2 (aldo-keto reductase family 1 member E2)
- BAZ1A (bromodomain adjacent to zinc finger domain 1A)
- MIX23 (mitochondrial matrix import factor 23)
- CXXC4 (CXXC finger protein 4)
- ITPRID1 (ITPR interacting domain containing 1)
- SCNN1G (sodium channel epithelial 1 subunit gamma)
- LOC100687367 (transient receptor potential cation channel subfamily V member 3-like)
- SHC1 (SHC adaptor protein 1)
- MAGEH1 (MAGE family member H1)
- C4H5orf22 (chromosome 4 C5orf22 homolog)
- POU2F1 (POU class 2 homeobox 1)
- DCAF10 (DDB1 and CUL4 associated factor 10)
- LOC100688626 (uncharacterized LOC100688626)
- CRTC1 (CREB regulated transcription coactivator 1)
- ADO (2-aminoethanethiol dioxygenase)
- ARID4A (AT-rich interaction domain 4A)
- TRRAP (transformation/transcription domain associated protein)
- CALM1 (calmodulin 1)
- ATL2 (atlastin GTPase 2)

Predicted targets, score 90 to 100 (8):
- CNTNAP2 (contactin associated protein 2)
- ITK (IL2 inducible T cell kinase)
- PPP6C (protein phosphatase 6 catalytic subunit)
- RAB11FIP5 (RAB11 family interacting protein 5)
- SLC2A2 (solute carrier family 2 member 2)
- SLC6A1 (solute carrier family 6 member 1)
- SLPI (secretory leukocyte peptidase inhibitor)
- TRIR (telomerase RNA component interacting RNase)

Transcript models since retired from RefSeq, score 80 or more (49):
XM_003639082, XM_005618730, XM_005618787, XM_005618788, XM_005618789, XM_005618790, XM_005618791, XM_005618792, XM_005623202, XM_005628340, XM_005628341, XM_005628342, XM_005631271, XM_005632684, XM_005633958, XM_005634631, XM_005635607, XM_005636716, XM_005638448, XM_014108267, XM_014108268, XM_014108269, XM_014108270, XM_014110299, XM_014110433,
XM_014112127, XM_014112703, XM_014112704, XM_014112705, XM_014112771, XM_014114280, XM_014114281, XM_014114288, XM_014114291, XM_014115182, XM_014115625, XM_014115841, XM_014115842, XM_014117901, XM_014119156, XM_014120762, XM_014122143, XM_531808, XM_534289, XM_536335, XM_536875, XM_537352, XM_543365, XM_851068

microRNA: cfa-miR-764
